SPI1 (part 3 of 4)
Homo sapiens, Harmonizome dataset ENCODE Transcription Factor Targets

Spi-1 proto-oncogene. This gene encodes an ETS-domain transcription factor that activates gene expression during myeloid and B-lymphoid cell development. The nuclear protein binds to a purine-rich sequence known as the PU-box found near the promoters of target genes, and regulates their expression in coordination with other transcription factors and cofactors. The protein can also regulate alternative splicing of target genes. Multiple transcript variants encoding different isoforms have been found for this gene. [provided by RefSeq, Jul 2008] (NCBI Entrez Gene Database, 6688)

Link: http://www.ncbi.nlm.nih.gov/gene/6688
Set type: transcription factor
Association: target gene-transcription factor associations by binding of transcription factor near transcription start site of gene
Measurement: transcription factor DNA-binding by ChIP-seq

Genes, continued:
MIR4439, MIR4442, MIR4449, MIR4453, MIR4453HG, MIR4461, MIR4462, MIR4468, MIR4472-2, MIR4479, MIR4482, MIR4484, MIR4485, MIR4493, MIR449C, MIR4505, MIR4509-1, MIR4509-2, MIR4509-3, MIR4513, MIR4519, MIR451A, MIR451B, MIR4521, MIR4522,
MIR4523, MIR4530, MIR4533, MIR4536-1, MIR4633, MIR4636, MIR4638, MIR4645, MIR4648, MIR4651, MIR4657, MIR4658, MIR4659A, MIR4659B, MIR4664, MIR4682, MIR4687, MIR4690, MIR4698, MIR4703, MIR4706, MIR4707, MIR4711, MIR4712, MIR4715,
MIR4717, MIR4724, MIR4725, MIR4726, MIR4729, MIR4731, MIR4732, MIR4733, MIR4734, MIR4736, MIR4738, MIR4740, MIR4741, MIR4747, MIR4748, MIR4752, MIR4757, MIR4766, MIR4767, MIR4772, MIR4777, MIR4778, MIR4781, MIR4784, MIR4785,
MIR4787, MIR4792, MIR4795, MIR4797, MIR4799, MIR4802, MIR484, MIR532, MIR542, MIR548AD, MIR548AN, MIR548C, MIR548W, MIR548Z, MIR556, MIR570, MIR589, MIR602, MIR604, MIR609, MIR611, MIR612, MIR621, MIR628, MIR636,
MIR638, MIR639, MIR641, MIR642A, MIR642B, MIR646HG, MIR647, MIR648, MIR658, MIR659, MIR661, MIR663A, MIR663B, MIR670, MIR671, MIR7-2, MIR7-3, MIR7-3HG, MIR718, MIR759, MIR765, MIR766, MIR874, MIR9-1, MIR92B,
MIR940, MIR942, MIR99B, MIRLET7A1, MIRLET7E, MIRLET7F1, MIRLET7I, MIS12, MIS18BP1, MITD1, MIX23, MKI67, MKKS, MKLN1, MKNK1, MKNK2, MKRN1, MKRN3, MKS1, MLEC, MLF2, MLH1, MLIP, MLKL, MLLT1,
MLLT10, MLLT10P1, MLLT11, MLLT3, MLLT6, MLN, MLST8, MLX, MLXIP, MMAA, MMACHC, MMADHC, MMD, MMGT1, MMP11, MMP16, MMP19, MMP2, MMP25, MMP27, MMP8, MMP9, MMRN2, MMS19, MMS22L,
MMUT, MNAT1, MND1, MNDA, MNMIP1, MNT, MOAP1, MOB1A, MOB1B, MOB3A, MOB4, MOCOS, MOCS3, MOGAT3, MON1B, MON2, MORC2-AS1, MORC3, MORF4L1, MORF4L2, MORN1, MOSPD1, MOV10, MPC1, MPC2,
MPDU1, MPEG1, MPG, MPI, MPL, MPND, MPO, MPP1, MPPE1, MPST, MPV17, MPZL1, MPZL2, MPZL3, MR1, MRAS, MRC2, MRE11, MRFAP1, MRFAP1L1, MRGBP, MRGPRG, MRGPRG-AS1, MRGPRX1, MRGPRX4,
MRI1, MRM1, MRM2, MRNIP, MROH1, MROH6, MROH7, MROH7-TTC4, MROH8, MRPL1, MRPL10, MRPL12, MRPL13, MRPL16, MRPL17, MRPL18, MRPL19, MRPL2, MRPL20, MRPL24, MRPL27, MRPL3, MRPL30, MRPL33, MRPL35,
MRPL36, MRPL37, MRPL40, MRPL42, MRPL44, MRPL45P2, MRPL49, MRPL50, MRPL51, MRPL53, MRPL54, MRPL58, MRPL9, MRPS10, MRPS15, MRPS18A, MRPS18C, MRPS2, MRPS23, MRPS24, MRPS25, MRPS27, MRPS31, MRPS34, MRPS35,
MRRF, MRS2, MRTFA, MRTO4, MS4A1, MS4A13, MS4A14, MS4A3, MS4A4A, MS4A6A, MS4A6E, MS4A7, MSANTD2, MSC, MSGN1, MSH3, MSH6, MSL1, MSL2, MSL3, MSMO1, MSN, MSRB1, MSRB2, MSRB3,
MST1, MST1P2, MSTO1, MSTO2P, MSX1, MT1H, MT1IP, MT2A, MTAP, MTBP, MTCH1, MTCL2, MTDH, MTERF1, MTERF3, MTF1, MTFMT, MTFR1L, MTFR2, MTHFD1, MTHFD1L, MTHFD2, MTHFD2L, MTHFR, MTHFS,
MTIF2, MTIF3, MTMR1, MTMR10, MTMR14, MTMR2, MTMR4, MTMR6, MTMR9, MTMR9LP, MTO1, MTOR, MTPN, MTR, MTRF1, MTRF1L, MTRNR2L1, MTRNR2L10, MTRNR2L2, MTRNR2L3, MTRNR2L4, MTRNR2L6, MTRNR2L8, MTTP, MTX1,
MUC1, MUC13, MUC15, MUC17, MUCL3, MUS81, MUTYH, MVD, MVP, MX1, MX2, MXD3, MXD4, MXI1, MYADM, MYB, MYBBP1A, MYBL1, MYBL2, MYBPC2, MYBPH, MYBPHL, MYC, MYCBP, MYCBP2,
MYCN, MYD88, MYDGF, MYG1, MYH11, MYH15, MYH9, MYL12A, MYL12B, MYL4, MYL6, MYL6B, MYLK-AS1, MYNN, MYO10, MYO18A, MYO19, MYO1B, MYO1C, MYO1F, MYO1G, MYO3B, MYO5A, MYO5B, MYO6,
MYO9A, MYO9B, MYOF, MYOG, MYORG, MYOZ1, MYRF-AS1, MYT1, MZB1, MZF1, MZT1, MZT2A, MZT2B, N4BP1, N4BP2, N4BP2L1, N4BP3, NAA20, NAA25, NAA30, NAA35, NAA38, NAA50, NAA60, NAA80,
NAAA, NAALADL1, NAB1, NAB2, NABP1, NACA, NACC1, NACC2, NADK, NADSYN1, NAGA, NAGK, NAGLU, NAGPA, NAIF1, NAIP, NALF2, NAMPT, NANOS1, NANP, NANS, NAP1L4, NAP1L5, NAPA, NAPG,
NAPSB, NARF, NARS2, NASP, NAT10, NAT14, NAT2, NAT8B, NAT9, NAV1, NAV2-AS4, NAXE, NBEAL2, NBN, NBPF1, NBPF10, NBPF11, NBPF15, NBPF22P, NBPF4, NBPF6, NBPF7P, NBPF9, NBR1, NCAPD2,
NCAPD3, NCAPG, NCAPG2, NCAPH, NCAPH2, NCBP1, NCBP2, NCCRP1, NCDN, NCEH1, NCF1, NCF1B, NCF1C, NCF2, NCF4, NCK1, NCK2, NCKAP1, NCKAP1L, NCKAP5L, NCKIPSD, NCLN, NCOA2, NCOA3, NCOA4,
NCOA5, NCOA7, NCOR2, NCR1, NCR3LG1, NCSTN, NDC1, NDE1, NDEL1, NDFIP1, NDFIP2, NDN, NDOR1, NDRG1, NDRG2, NDRG3, NDST2, NDUFA12, NDUFA13, NDUFA2, NDUFA3, NDUFA7, NDUFAF1, NDUFAF2, NDUFAF3,
NDUFAF4, NDUFAF6, NDUFAF7, NDUFB1, NDUFB2, NDUFB4, NDUFB5, NDUFB7, NDUFB8, NDUFB9, NDUFC2, NDUFC2-KCTD14, NDUFS1, NDUFS3, NDUFS5, NDUFS6, NDUFS7, NDUFS8, NDUFV1, NDUFV2, NDUFV3, NEAT1, NECAB3, NECAP1, NECAP2,
NECTIN1, NECTIN2, NEDD4, NEDD8, NEDD8-MDP1, NEDD9, NEGR1, NEK11, NEK2, NEK3, NEK4, NEK8, NELFA, NELFB, NELL2, NEMF, NEMP1, NEMP2, NENF, NETO2, NEU1, NEU3, NEURL2, NEURL3, NEURL4,
NEUROD2, NEUROG2, NEUROG3, NF1, NFAM1, NFAT5, NFATC2, NFATC2IP, NFATC3, NFE2L1, NFE2L2, NFE2L3, NFIA, NFIC, NFKB1, NFKB2, NFKBIA, NFKBIB, NFKBID, NFKBIE, NFKBIL1, NFKBIZ, NFS1, NFU1, NFXL1,
NFYA, NFYB, NFYC, NGDN, NGEF, NGFR, NGRN, NHEG1, NHEJ1, NHERF1, NHLH1, NHLRC2, NHLRC4, NHP2, NHS, NHSL1-AS1, NHSL3, NIBAN1, NIBAN2, NIBAN3, NICN1, NICOL1, NID1, NIF3L1, NIFK,
NIN, NIP7, NIPA1, NIPA2, NIPAL2, NIPAL4, NIPBL, NIPSNAP1, NIPSNAP3B, NISCH, NIT2, NKAP, NKAPD1, NKAPL, NKG7, NKIRAS1, NKIRAS2, NKTR, NKX6-3, NLGN3, NLGN4Y, NLN, NLRC3, NLRC4, NLRP1,
NLRP12, NLRP13, NLRP2, NLRP3, NMBR, NMD3, NME1, NME1-NME2, NME2, NME3, NME4, NME5, NME6, NME7, NMI, NMNAT1, NMNAT3, NMRK1, NMT1, NNMT, NNT, NOA1, NOB1, NOC2L, NOC3L,
NOD1, NOD2, NOG, NOL11, NOL12, NOL3, NOL4L, NOL6, NOL7, NOL8, NOM1, NOMO1, NOMO2, NOMO3, NOP10, NOP14, NOP14-AS1, NOP16, NOP2, NOP53, NOS3, NOSIP, NOTCH2, NOTCH2NLA, NOX3,
NOXA1, NPAS1, NPAS4, NPAT, NPB, NPBWR2, NPC1, NPC2, NPDC1, NPEPPS, NPFF, NPFFR1, NPHP3, NPHP3-ACAD11, NPHP3-AS1, NPHP4, NPIPB3, NPM2, NPM3, NPNT, NPPA-AS1, NPPB, NPTN, NPTX2, NPY5R,
NR0B2, NR1D1, NR1D2, NR1H2, NR1H3, NR2C2, NR2C2AP, NR2F2, NR3C1, NR4A1, NR4A2, NR6A1, NRARP, NRAS, NRBF2, NRDC, NRDE2, NREP, NRGN, NRIP2, NRIP3, NRM, NRP1, NRSN2, NRXN2,
NSA2, NSD1, NSD2, NSD3, NSFL1C, NSL1, NSMAF, NSMCE1, NSMCE2, NSMCE3, NSMCE4A, NSUN2, NSUN3, NSUN4, NSUN5, NSUN5P1, NSUN5P2, NT5C3B, NT5DC1, NT5E, NT5M, NTAN1, NTMT1, NTN4, NTNG2,
NTRK1, NTRK2, NTS, NUAK2, NUB1, NUBP1, NUBP2, NUCB1, NUDC, NUDCD1, NUDCD2, NUDCD3, NUDT1, NUDT12, NUDT13, NUDT15, NUDT16, NUDT16L2P, NUDT17, NUDT18, NUDT19, NUDT2, NUDT22, NUDT3, NUDT4,
NUDT4B, NUDT5, NUDT6, NUDT8, NUDT9, NUF2, NUFIP1, NUFIP2, NUGGC, NUMA1, NUMBL, NUP133, NUP153, NUP155, NUP160, NUP205, NUP210, NUP214, NUP35, NUP37, NUP42, NUP50, NUP62, NUP88, NUP98,
NUSAP1, NUTF2, NUTM2A, NUTM2D, NUTM2F, NUTM2G, NVL, NXF1, NXNL2, NXPE3, NXT2, OAF, OARD1, OAS1, OAS3, OASL, OAZ1, OAZ2, OAZ3, OBI1, OC90, OCEL1, OCIAD1, OCLN, OCRL,
OCSTAMP, ODAD1, ODAD3, ODAD4, ODAPH, ODC1, ODF2, ODF2L, ODF4, ODR4, OFD1, OGA, OGFOD2, OGFOD3, OGFR, OGFRL1, OGT, OIP5, OIP5-AS1, OLA1, OLAH, OLFM3, OLFML1, OLFML3, OLIG1,
OLMALINC, OMA1, ONECUT3, OPA1, OPRL1, OR10J1, OR10J3, OR10Q1, OR10V1, OR11G2, OR11L1, OR1D4, OR1D5, OR1F2P, OR1N2, OR2AE1, OR2AK2, OR2B2, OR2T2, OR2T35, OR4D10, OR4D11, OR4F16, OR4F17, OR4F21,
OR4F29, OR4F3, OR4F4, OR4F5, OR4F6, OR4N2, OR4N3P, OR4N4, OR4N5, OR51B5, OR51G1, OR51I1, OR52A1, OR52B6, OR52I1, OR52K1, OR52W1, OR5B21, OR5H2, OR6C68, OR6P1, OR6Q1, OR6V1, OR8G1, OR8G2P,
OR8G5, ORAI2, ORAI3, ORC1, ORC2, ORC3, ORC4, ORC6, ORMDL2, OS9, OSBP, OSBPL11, OSBPL1A, OSBPL2, OSBPL5, OSBPL7, OSBPL8, OSCAR, OSCP1, OSER1, OSGEP, OSGEPL1, OSGIN1, OSGIN2, OSM,
OSMR, OSR2, OST4, OSTC, OSTF1, OSTM1, OTOP2, OTUB1, OTUD1, OTUD4, OTUD6B, OTULIN, OTULINL, OTX1, OVCA2, OXA1L, OXCT1, OXCT2, OXER1, OXLD1, OXNAD1, OXSR1, P2RX4, P2RX5, P2RX5-TAX1BP3,
P2RX6, P2RX6P, P2RX7, P2RY10, P2RY11, P2RY12, P2RY13, P2RY14, P2RY2, P2RY4, P2RY8, P3H1, P3H3, P4HA1, P4HA3, P4HB, PA2G4, PA2G4P4, PAAF1, PABIR2, PABPC1, PABPC1L, PACC1, PACRGL, PACS1,
PACS2, PADI2, PAF1, PAFAH1B2, PAFAH1B3, PAFAH2, PAGE2, PAGE4, PAGE5, PAGR1, PAH, PAIP2, PAK1IP1, PAK2, PAK4, PALB2, PALD1, PALS2, PAM, PAM16, PAN2, PAN3, PAN3-AS1, PANK2, PANK3,
PANX1, PAPOLA, PAPOLB, PAQR7, PAQR8, PARD6A, PARG, PARK7, PARL, PARN, PARP1, PARP10, PARP11, PARP12, PARP14, PARP15, PARP2, PARP3, PARP4, PARP6, PARP8, PARP9, PARS2, PARVG, PASD1,
PASK, PATE1, PATE3, PATE4, PATJ, PATL1, PATL2, PATZ1, PAX2, PAX5, PAX9, PAXBP1, PAXBP1-AS1, PBDC1, PBLD, PBX2, PBX4, PBXIP1, PC, PCARE, PCAT4, PCBD2, PCBP1, PCBP1-AS1, PCBP2,
PCBP3, PCCB, PCDH12, PCDH20, PCDHB16, PCDHGA11, PCDHGB1, PCDHGB7, PCDHGC3, PCED1A, PCED1B, PCF11, PCGF1, PCGF2, PCGF5, PCIF1, PCK2, PCLAF, PCM1, PCMT1, PCMTD1, PCNP, PCNX3, PCNX4, PCOTH,
PCSK4, PCSK7, PCSK9, PCYOX1L, PCYT1A, PDAP1, PDCD1, PDCD10, PDCD11, PDCD1LG2, PDCD2, PDCD6, PDCD6IP, PDCL, PDCL3, PDE10A, PDE11A, PDE12, PDE1C, PDE6A, PDE6D, PDE6H, PDE7A, PDE8B, PDE9A,
PDF, PDGFC, PDHB, PDHX, PDIA3, PDIA4, PDIA5, PDIK1L, PDK1, PDK2, PDK3, PDLIM2, PDLIM4, PDLIM5, PDLIM7, PDP2, PDPK1, PDPR, PDRG1, PDS5B, PDSS2, PDXK, PDXP, PDYN, PDZD4,
PDZD7, PEA15, PEAK3, PEAR1, PECR, PEF1, PELI1, PELI2, PELI3, PEMT, PEPD, PER1, PER2, PET100, PET117, PEX1, PEX10, PEX11B, PEX12, PEX13, PEX14, PEX16, PEX19, PEX2, PEX26,
PEX39, PEX5, PEX6, PEX7, PFAS, PFDN5, PFKFB1, PFKFB2, PFKL, PFKM, PFKP, PFN1, PFN1P2, PFN2, PFN4, PGAM1, PGAM5, PGAP1, PGAP2, PGAP3, PGAP6, PGGHG, PGGT1B, PGK1, PGLS,
PGLYRP1, PGLYRP2, PGLYRP4, PGM1, PGM2, PGM2L1, PGM3, PGM5, PGM5P2, PGP, PGPEP1, PGPEP1L, PGRMC2, PGS1, PHACTR4, PHAF1, PHAX, PHB1, PHB2, PHC1, PHETA1, PHEX, PHF1, PHF11, PHF12,
PHF14, PHF19, PHF2, PHF20, PHF21A, PHF23, PHF5A, PHF6, PHF8, PHIP, PHKA1, PHKA2, PHKB, PHLDA1, PHLDA2, PHLDA3, PHLDB1, PHLDB3, PHOSPHO1, PHPT1, PHRF1, PHTF1, PHTF2, PI4K2A, PI4KAP1,
PI4KAP2, PI4KB, PIAS1, PIAS3, PIBF1, PICALM, PICK1, PIERCE1, PIEZO1, PIEZO2, PIGA, PIGB, PIGC, PIGF, PIGG, PIGH, PIGM, PIGN, PIGO, PIGP, PIGS, PIGT, PIGV, PIGW, PIGX,
PIGY, PIGZ, PIH1D1, PIH1D2, PIK3AP1, PIK3C3, PIK3CA, PIK3CB, PIK3CD, PIK3CD-AS1, PIK3CG, PIK3IP1, PIK3R1, PIK3R2, PIK3R3, PIK3R4, PIK3R5, PIK3R6, PIKFYVE, PILRA, PILRB, PIM3, PIMREG, PIN4, PINX1,
PIP, PIP4K2B, PIP4K2C, PIP4P1, PIP4P2, PIP5K1B, PIP5K1C, PIPOX, PIPSL, PISD, PISRT1, PITPNA, PITPNB, PITPNC1, PITPNM1, PITRM1, PIWIL2, PIWIL4, PJA1, PJA2, PJVK, PKD1, PKDREJ, PKIB, PKM,
PKN1, PKN2, PKN3, PKNOX1, PKNOX2, PLA1A, PLA2G12A, PLA2G15, PLA2G1B, PLA2G2A, PLA2G2C, PLA2G2D, PLA2G4A, PLA2G6, PLAAT2, PLAC8L1, PLAG1, PLAGL1, PLAT, PLAU, PLAUR, PLBD2, PLCB2, PLCB3, PLCD3,
PLCG1, PLCG2, PLCH1, PLCL2, PLCXD1, PLD1, PLD4, PLD5, PLEC, PLEK, PLEKHA2, PLEKHA3, PLEKHA4, PLEKHA5, PLEKHA6, PLEKHA8, PLEKHA8P1, PLEKHB1, PLEKHB2, PLEKHF1, PLEKHF2, PLEKHG1, PLEKHG2, PLEKHG3, PLEKHG6,
PLEKHG7, PLEKHJ1, PLEKHM1P1, PLEKHM2, PLEKHM3, PLEKHO1, PLEKHO2, PLGLA, PLGRKT, PLIN3, PLK1, PLOD1, PLOD3, PLPBP, PLPP5, PLPP6, PLPPR2, PLPPR3, PLS1, PLSCR1, PLSCR3, PLVAP, PLXDC1, PLXDC2, PLXNA2,
PLXNB3, PM20D2, PMAIP1, PMF1, PMF1-BGLAP, PMFBP1, PML, PMM1, PMM2, PMPCA, PMPCB, PMS2, PMS2P1, PMS2P2, PMS2P3, PMS2P4, PMS2P5, PMVK, PNCK, PNISR, PNKD, PNKP, PNMA8B, PNOC, PNP,
PNPLA1, PNPLA4, PNPLA6, PNPLA8, PNPO, PNRC1, PNRC2, POC1A, POC1B, POC1B-GALNT4, POC5, PODNL1, PODXL2, POFUT2, POFUT3, POGK, POGLUT1, POGLUT2, POGLUT3, POGZ, POLA1, POLA2, POLD1, POLD4, POLDIP2,
POLDIP3, POLE3, POLG, POLG2, POLH, POLI, POLK, POLL, POLM, POLQ, POLR1B, POLR1C, POLR1D, POLR1G, POLR2A, POLR2B, POLR2C, POLR2D, POLR2E, POLR2G, POLR2H, POLR2J, POLR2J2, POLR2J3, POLR2J4,
POLR2K, POLR2L, POLR2M, POLR3A, POLR3B, POLR3C, POLR3D, POLR3E, POLR3F, POLR3GL, POLR3K, POM121, POM121C, POM121L10P, POM121L1P, POM121L2, POM121L4P, POM121L8P, POM121L9P, POMP, POMT2, PON2, POP4, POP7, POPDC1,
POPDC1-AS1, POR, POT1, POTEF, POU2AF3, POU2F1, POU2F3, POU3F2, POU3F3, POU4F1, POU4F2, PP12613, PPA1, PPA2, PPAN, PPAN-P2RY11, PPARA, PPARD, PPBP, PPBPP2, PPCDC, PPCS, PPEF1, PPEF2, PPFIA1,
PPFIBP1, PPFIBP2, PPIAL4D, PPIAL4E, PPIAL4F, PPIB, PPIC, PPID, PPIF, PPIG, PPIH, PPIL2, PPIL3, PPIL4, PPIL6, PPIP5K1, PPM1A, PPM1B, PPM1D, PPM1F, PPM1G, PPM1H, PPM1J, PPM1L, PPM1M,
PPM1N, PPME1, PPOX, PPP1CA, PPP1CB, PPP1CC, PPP1R12A, PPP1R12B, PPP1R12C, PPP1R13B, PPP1R13L, PPP1R14B, PPP1R14C, PPP1R15A, PPP1R15B, PPP1R16B, PPP1R17, PPP1R2, PPP1R21, PPP1R26, PPP1R2B, PPP1R2C, PPP1R35, PPP1R37, PPP1R3A,
PPP1R3B, PPP1R3C, PPP1R3D, PPP1R3E, PPP1R7, PPP1R9B, PPP2CB, PPP2R1A, PPP2R2A, PPP2R3C, PPP2R5A, PPP2R5C, PPP2R5D, PPP2R5E, PPP3CA, PPP3CA-DT, PPP3R1, PPP4C, PPP4R3A, PPP4R3B, PPP6R1, PPRC1, PPTC7, PPWD1, PPY,
PQBP1, PRADC1, PRAM1, PRAME, PRAMEF11, PRAMEF15, PRAMEF19, PRAMEF5, PRAMEF6, PRAMEF9, PRB1, PRCC, PRCD, PRCP, PRDM1, PRDM10, PRDM10-DT, PRDM11, PRDM2, PRDM4, PRDM5, PRDM7, PRDM8, PRDX1, PRDX4,
PRDX5, PRDX6, PREB, PRECSIT, PREP, PREX1, PRG2, PRG3, PRICKLE3, PRIM1, PRIM2, PRIMPOL, PRKAA1, PRKAB1, PRKAG1, PRKAG2, PRKAR1A, PRKAR1B, PRKCB, PRKCD, PRKCE, PRKCSH, PRKD2, PRKD3, PRKG1,
PRKRA, PRKRIP1, PRL, PRM1, PRMT1, PRMT2, PRMT2IP, PRMT6, PRMT7, PRND, PROCA1, PROCR, PRODH, PROKR1, PROM1, PROP1, PRORP, PRORSD1P, PROS1, PROX1, PROX2, PRP4K, PRPF19, PRPF31, PRPF38A,
PRPF38B, PRPF4, PRPF40A, PRPF40B, PRPF6, PRPF8, PRPS2, PRR11, PRR12, PRR13, PRR14, PRR14L, PRR15, PRR15L, PRR16, PRR19, PRR29, PRR7, PRRC2C, PRRG2, PRRT1, PRRT2, PRRT3, PRRX1, PRSS27,
PRSS3, PRSS36, PRSS42P, PRSS48, PRSS50, PRTN3, PRUNE1, PRXL2A, PRXL2B, PSAP, PSD4, PSEN1, PSENEN, PSG1, PSG10P, PSG11, PSG2, PSG3, PSG4, PSG5, PSG6, PSG7, PSG8, PSG9, PSIP1,
PSMA3, PSMA3-AS1, PSMA4, PSMA5, PSMA8, PSMB1, PSMB10, PSMB3, PSMB4, PSMB5, PSMB8, PSMC1, PSMC2, PSMC3IP, PSMC4, PSMC5, PSMC6, PSMD10, PSMD11, PSMD13, PSMD14, PSMD3, PSMD4, PSMD5, PSMD6,
PSMD7, PSMD8, PSME2, PSME3IP1, PSMF1, PSMG3, PSORS1C2, PSPH, PSRC1, PSTK, PSTPIP1, PSTPIP2, PTAR1, PTBP1, PTBP3, PTCD1, PTCD2, PTDSS1, PTEN, PTGDR2, PTGDS, PTGER1, PTGER2, PTGES3, PTGFRN,
PTGIR, PTGR2, PTGR3, PTGS1, PTH2, PTK2, PTK2B, PTK6, PTMS, PTP4A1, PTP4A2, PTPN1, PTPN11, PTPN12, PTPN18, PTPN2, PTPN20, PTPN21, PTPN22, PTPN23, PTPN4, PTPN6, PTPN7, PTPRB, PTPRC,
PTPRCAP, PTPRF, PTPRH, PTPRJ, PTPRS, PTPRVP, PTRH2, PTRHD1, PTS, PTTG1, PTTG1IP, PTX3, PUDP, PUF60, PUM1, PUM3, PURB, PUS1, PUS10, PUS3, PUS7L, PVRIG, PVT1, PWP1, PWWP2A,
PWWP2B, PXDC1, PXDN, PXMP4, PXT1, PXYLP1, PYCARD, PYCR2, PYDC1, PYGB, PYGL, PYGM, PYGO2, PYHIN1, PYM1, PYROXD1, PYROXD2, QKI, QNG1, QPCTL, QPRT, QRFP, QRICH1, QRSL1, QSER1,
QSOX1, QSOX2, QTGAL, R3HCC1, R3HCC1L, R3HDM1, R3HDM4, RAB11A, RAB11B, RAB11FIP1, RAB11FIP2, RAB11FIP3, RAB11FIP5, RAB12, RAB13, RAB14, RAB17, RAB18, RAB1A, RAB1B, RAB20, RAB21, RAB26, RAB27A, RAB27B,
RAB29, RAB2A, RAB2B, RAB30, RAB31, RAB32, RAB33A, RAB33B, RAB35, RAB38, RAB39A, RAB39B, RAB3D, RAB3GAP1, RAB3GAP2, RAB3IL1, RAB3IP, RAB40C, RAB42, RAB43, RAB4A, RAB4B, RAB4B-EGLN2, RAB5A, RAB5B,
RAB5C, RAB5IF, RAB6C, RAB6D, RAB7A, RAB8A, RAB8B, RABAC1, RABEP2, RABEPK, RABGAP1L, RABGEF1, RABGGTA, RABGGTB, RABL2A, RABL2B, RABL3, RABL6, RAC1, RAC2, RAD1, RAD23A, RAD23B, RAD50, RAD51,
RAD51C, RAD52, RAD54L, RAD9B, RAE1, RAET1E, RAET1G, RAET1K, RAI1, RAI2, RALA, RALB, RALBP1, RALGAPB, RALGDS, RALY, RAMAC, RAMP1, RAMP2, RAN, RANBP1, RANBP10, RANBP2, RANBP9, RANGAP1,
RAP1A, RAP1B, RAP1GAP, RAP1GAP2, RAP2A, RAP2B, RAP2C, RAPGEF1, RAPGEF6, RAPH1, RARA, RARG, RARS1, RARS2, RASA1, RASA2, RASA3, RASA4, RASA4CP, RASAL1, RASAL3, RASGRP1, RASGRP2, RASGRP4, RASIP1,
RASSF1, RASSF2, RASSF3, RASSF4, RASSF5, RASSF6, RASSF7, RASSF8, RB1, RB1CC1, RBAK, RBAK-RBAKDN, RBBP4, RBBP5, RBBP6, RBBP7, RBBP8, RBCK1, RBFA, RBIS, RBKS, RBL1, RBL2, RBM12, RBM14,
RBM14-RBM4, RBM15, RBM17, RBM18, RBM22, RBM25, RBM28, RBM3, RBM34, RBM38, RBM39, RBM41, RBM42, RBM47, RBM48, RBM4B, RBM6, RBM7, RBM8A, RBMS3, RBMX, RBMXL1, RBP3, RBP7, RBPJ,
RBSN, RBX1, RC3H2, RCAN1, RCC1, RCC1L, RCC2, RCHY1, RCOR1, RCOR2, RCOR3, RCSD1, RDH10, RDH13, RDH14, RDX, RECQL, RECQL4, REEP3, REEP5, REEP6, REL, RELA, RELB, RELCH,
RELL1, RELL2, RELT, REM2, REPIN1, RER1, RERE, RERG, RESF1, RESP18, REST, RETN, RETREG2, RETREG3, REV1, REV3L, REX1BD, REXO1L1P, REXO1L2P, REXO4, RFC1, RFC2, RFC4, RFC5, RFESD,
RFFL, RFK, RFPL4B, RFT1, RFTN1, RFX1, RFX5, RFX7, RFX8, RFXANK, RGL1, RGL2, RGP1, RGPD5, RGPD6, RGPD8, RGS1, RGS10, RGS14, RGS18, RGS19, RGS2, RGS5, RHAG, RHBDD1,
RHBDD2, RHBDF2, RHBDL1, RHBDL3, RHCE, RHCG, RHD, RHEB, RHEX, RHNO1, RHOBTB1, RHOBTB2, RHOBTB3, RHOD, RHOG, RHOH, RHOJ, RHOQ, RHOT1, RHOT2, RHOU, RHOV, RHPN2, RIC1, RIC8A,
RIC8B, RICTOR, RIGI, RILP, RILPL1, RILPL2, RIMBP3, RIMBP3B, RIMBP3C, RIMKLB, RIMOC1, RIMS2, RIN1, RIN3, RING1, RINL, RINT1, RIOK1, RIOK2, RIOK3, RIOX1, RIOX2, RIPK1, RIPK2, RIPOR2,
RIT1, RITA1, RLIM, RLN1, RLN2, RMC1, RMDN1, RMI1, RMI2, RMND1, RMND5A, RMP64, RMRP, RMST, RNASE13, RNASE2, RNASE2CP, RNASE4, RNASE6, RNASEH1, RNASEH2B, RNASEH2C, RNASEK, RNASEK-C17orf49, RNASEL,
RNASET2, RND1, RND2, RNF10, RNF103-CHMP3, RNF11, RNF111, RNF114, RNF115, RNF122, RNF123, RNF125, RNF126, RNF126P1, RNF128, RNF13, RNF130, RNF133, RNF135, RNF14, RNF144B, RNF145, RNF146, RNF149, RNF150,
RNF166, RNF167, RNF168, RNF169, RNF170, RNF180, RNF181, RNF183, RNF185, RNF19A, RNF2, RNF20, RNF207, RNF213, RNF214, RNF217-AS1, RNF24, RNF25, RNF31, RNF32, RNF32-DT, RNF34, RNF38, RNF4, RNF40,
RNF41, RNF44, RNF5P1, RNF8, RNFT2, RNGTT, RNMT, RNPC3, RNPEP, RNPS1, RNU11, RNU12, RNU4ATAC, RNU6ATAC, RNY5, RO60, ROCK1, ROCK1P1, ROCK2, ROGDI, ROM1, ROMO1, ROPN1, ROPN1B, ROPN1L,
ROR2, RORC, RP2, RP9, RP9P, RPA1, RPA2, RPAIN, RPAP1, RPAP3, RPE, RPGRIP1L, RPIA, RPL10A, RPL10L, RPL11, RPL12, RPL13, RPL13AP20, RPL15, RPL17, RPL17-C18orf32, RPL18, RPL18A, RPL19,
RPL22, RPL22L1, RPL23, RPL23AP32, RPL23AP53, RPL23AP7, RPL24, RPL26, RPL26L1, RPL27, RPL27A, RPL28, RPL29, RPL3, RPL30, RPL31, RPL32, RPL32P3, RPL34, RPL35, RPL36, RPL36A, RPL36A-HNRNPH2, RPL36AL, RPL37,
RPL37A, RPL38, RPL39, RPL4, RPL41, RPL6, RPL7, RPL7L1, RPL8, RPL9, RPLP1, RPLP2, RPN2, RPP25L, RPP38, RPP38-DT, RPP40, RPPH1, RPRD1A, RPRD1B, RPRD2, RPRM, RPS11, RPS12, RPS13,
RPS14, RPS15, RPS15AP10, RPS16, RPS17, RPS19, RPS19BP1, RPS20, RPS21, RPS24, RPS25, RPS26, RPS26P11, RPS27, RPS27A, RPS28, RPS29, RPS2P32, RPS3, RPS3A, RPS4X, RPS6, RPS6KA1, RPS6KA3, RPS6KA4,
RPS6KB1, RPS6KC1, RPS7, RPS8, RPSA, RPTN, RPTOR, RPUSD3, RRAGB, RRAGD, RRAS, RREB1, RRM2, RRM2B, RRN3, RRN3P1, RRN3P2, RRN3P3, RRP12, RRP15, RRP36, RRP7A, RRP7BP, RRP8, RRP9,
RSBN1, RSBN1L, RSF1, RSKR, RSL1D1, RSL24D1, RSPH1, RSPH14, RSPH3, RSPH4A, RSPRY1, RSRC1, RSRC2, RSRP1, RSU1, RTCA, RTCB, RTEL1, RTEL1-TNFRSF6B, RTL10, RTL3, RTL5, RTL8C, RTN2, RTN3,
RTN4, RTN4IP1, RTN4R, RTN4RL2, RTP4, RTTN, RUFY1, RUFY3, RUFY4, RUMY1, RUMY2, RUMY4, RUNDC1, RUNX1, RUNX1-IT1, RUNX3, RUSC1-AS1, RUVBL1, RUVBL2, RWDD1, RWDD2A, RWDD2B, RWDD3, RWDD4, RXFP4,
RXRA, RYBP, RYR1, RYR3, S100A10, S100A11, S100A12, S100A13, S100A3, S100A4, S100A5, S100A6, S100A8, S100A9, S100B, S100P, S100PBP, S100Z, S1PR2, S1PR3, S1PR4, S1PR5, SAA1, SAA2, SAA2-SAA4,
SAC3D1, SACK1B, SACK1F, SACK1H, SACM1L, SAE1, SAFB, SAFB2, SAGE1, SAMD1, SAMD10, SAMD12, SAMD12-AS1, SAMD14, SAMD4B, SAMD8, SAMD9, SAMD9L, SAMHD1, SAMM50, SAMSN1, SAMTOR, SAP30L, SAR1A, SARM1,
SARNP, SART1, SART3, SASH3, SASS6, SAT1, SATB1, SAXO2, SAXO6, SBDS, SBDSP1, SBF2, SBK2, SBNO2, SCAF1, SCAF11, SCAF4, SCAF8, SCAI, SCAMP1, SCAMP3, SCAMP4, SCAMP5, SCAND2P, SCARA5,
SCARB1, SCARF1, SCARNA16, SCARNA17, SCARNA2, SCEL, SCFD1, SCFD2, SCG3, SCGB3A1, SCIMP, SCLT1, SCLY, SCMH1, SCML4, SCN11A, SCN5A, SCN8A, SCN9A, SCNM1, SCNN1A, SCO1, SCOC, SCP2, SCRN3,
SCRT2, SCYL1, SCYL2, SCYL3, SDC2, SDC4, SDCBP, SDCCAG8, SDE2, SDF2, SDF2L1, SDF4, SDHA, SDHAF1, SDHAF2, SDHAF3, SDHAP1, SDHAP2, SDHB, SDHC, SDHD, SDR9C7, SDS, SEC11A, SEC14L1,
SEC14L5, SEC16B, SEC22B, SEC22C, SEC23B, SEC23IP, SEC24A, SEC24B, SEC24B-AS1, SEC24C, SEC24D, SEC31A, SEC61A1, SEC62, SEC63, SECISBP2, SECISBP2L, SECTM1, SEH1L, SEL1L, SEL1L3, SELENOF, SELENOH, SELENOI, SELENOK,
SELENON, SELENOV, SELL, SELPLG, SEMA3A, SEMA4A, SEMA4C, SEMA5B, SEMA6B, SEMA6C, SEMA7A, SENP1, SENP5, SENP7, SEPSECS, SEPT5-GP1BB, SEPTIN1, SEPTIN10, SEPTIN11, SEPTIN14P20, SEPTIN2, SEPTIN7, SEPTIN7P2, SEPTIN7P9, SEPTIN8,
SEPTIN9, SERBP1, SERF1A, SERF1B, SERGEF, SERHL2, SERINC1, SERINC3, SERINC4, SERINC5, SERP1, SERPINA1, SERPINA12, SERPINB1, SERPINB10, SERPINB13, SERPINB5, SERPINB8, SERPINC1, SERPINE1, SERPINE2, SERPINF1, SERPINH1, SERPINI1, SERTAD3,
SERTM2, SESN2, SESN3, SESTD1, SET, SETD1A, SETD1B, SETD2, SETD3, SETD5, SETD7, SETD9, SETDB1, SETDB2, SETX, SEZ6L, SEZ6L2, SF1, SF3A2, SF3A3, SF3B1, SF3B2, SF3B3, SF3B4, SF3B6,
SFI1, SFMBT2, SFR1, SFRP2, SFRP4, SFRP5, SFSWAP, SFT2D1, SFT2D2, SFT2D3, SFTPA1, SFTPB, SFXN1, SFXN2, SFXN3, SFXN5, SGK1, SGK3, SGMS1, SGO1, SGO2, SGSH, SGSM3, SGTA, SGTB,
SH2B2, SH2B3, SH2D1A, SH2D2A, SH2D3A, SH2D3C, SH2D5, SH3BGR, SH3BGRL, SH3BGRL3, SH3BP1, SH3BP2, SH3BP5, SH3BP5L, SH3GLB2, SH3PXD2A, SH3RF1, SH3RF3, SH3TC1, SH3TC2, SH3YL1, SHARPIN, SHB, SHBG, SHC1
